# gga-miR-6619-5p

Organism: Gallus gallus
Source: miRDB v6.0
Method: targets predicted by MirTarget, scored from 50 to 100; a score above 80 is most likely real

Predicted targets, score 80 to 90 (75):
ABAT ABCC1 ANKRD13A ASXL3 C16orf52 CBLB CCDC32 CCDC9B CHST13 CLCC1 CLCN1 CNGA1 COL6A3 CREB5 DDX6 DIXDC1 EFR3A EPHB2 FAM179B FBN1 FEM1C FGD3 FHL3 FLT4 FUNDC2
GDPD5 GEM GTF3C5 HAUS6 HCN1 HOXB9 KDM3B KDR KIAA0825 KLHL1 KLHL18 KLHL40 LGALSL LOC101747995 LOC418421 LOC771136 LRATD1 LRRC32 LRRC66 LYST MIA3 MIER2 MTSS1L NPR3 NTRK2
OPCML PHC3 PIAS2 PPM1E PTTG1IP2 RAB8B RASL11AL RELL1 SLA SLC16A6 SLC26A1 SMARCA2 SMG7 SMYD3 SPAM1 SPRY3 SPSB1 TMEM240 TMEM94 TPM1 USP22 USP47 VAMP1 WDSUB1 ZFAND5

Predicted targets, score 90 to 100 (31):
BEND4 CACNA1C CBX7 CLIC5 COL1A2 FAM78A FANCI FN1 FRK HOXD13 IL1R2 LCT LRRC41 NIPAL2 NXN PAPOLB PCCA PDZD8 PPP3R1 PREX2 PSD3 PTGFRN SET SIX1 SLITRK6
SOGA1 SURF1 TRIM66 TTYH3 UBN2 XKR6

Transcript models since retired from RefSeq, score 80 or more (69):
XM_015297731 XM_015286581 XM_001233229 XM_015279211 XM_003642612 XM_001234035 XM_015288805 XM_004937723 XM_015286558 XM_015286498 XM_015289364 XM_015291480 XM_015286510 XM_015297700 XM_015293411 XM_015290156 XM_015286507 XM_015274672 XM_015288794 XM_015291195 XM_015280096 XM_015283077 XM_015286598 XM_015286657 XM_015282611
XM_015297705 XM_015291474 XM_015279212 XM_004937722 XM_015297773 XM_015281092 XM_015286643 XM_015287669 XM_015278958 XM_015286652 XM_015281090 XM_015286441 XM_004937725 XM_015280977 XM_015279208 XM_015286578 XM_015286547 XM_015288813 XM_004936764 XM_015292274 XM_415687 XM_015294043 XM_015295378 XM_015286464 XM_015280412
XM_004937731 XM_015280344 XM_015291385 XM_015286473 XM_015282613 XM_015280493 XM_015282612 XM_015286633 XM_015278314 XM_015294383 XM_015283123 XM_015280413 XM_004938296 XM_015288799 XM_015286607 XM_015297738 XM_004947749 XM_015286584 XM_015286485
